GO term: extracellular matrix organization
Species: Xenopus laevis
Database: Gene Ontology annotations
Description: A process that is carried out at the cellular level which results in the assembly, arrangement of constituent parts, or disassembly of an extracellular matrix.
Identifier: GO:0030198
Synonyms: extracellular matrix organisation
Parent terms: is a extracellular structure organization; is a external encapsulating structure organization
Child terms with annotated genes: extracellular matrix disassembly (1); collagen fibril organization (1); basement membrane organization (2); extracellular matrix assembly (5)
Aspect: biological process
Evidence codes: IEA electronic annotation; ISS sequence or structural similarity

Genes annotated directly (2):
- app.L (amyloid beta precursor protein L homeolog): acts upstream of or within, ISS
- ndnf.L (neuron-derived neurotrophic factor L homeolog): acts upstream of or within, ISS

Genes annotated directly: acts upstream of or within, IEA (28):
adamts3.S adamts1.S adamts15.S adamts14.L adamts19.L adamts14.S adamts4.S adamts12.L adamtsl5b.L adamts18.L mmp11.L adamts1.L fbln1.L adamtsl3.S adamts17.S adamtsl5b.S adamts8.L adamts16.L adamts4.L adamts2.S adamts5.L adamts5.S adamts6.S adamts7.L adamts15.L
adamtsl3.L adamts10.L mmp11.S

Further genes annotated to more specific terms (7):
- has1.S (hyaluronan synthase 1 S homeolog)
- has2.S (hyaluronan synthase 2 S homeolog)
- has3.S (hyaluronan synthase 3 S homeolog)
- loxl2.L (lysyl oxidase like 2 L homeolog)
- mmp13l.L (matrix metallopeptidase 13 (collagenase 3) like L homeolog)
- pxdn.L (peroxidasin L homeolog)
- pxdn.S (peroxidasin S homeolog)
